# FBXO15

Organism: Homo sapiens
Source: Harmonizome dataset Pathway Commons Protein-Protein Interactions
Set type: interacting protein
Association: protein-protein associations from low-throughput or high-throughput protein-protein interaction data
Measurement: association by data aggregation

F-box protein 15. Members of the F-box protein family, such as FBXO15, are characterized by an approximately 40-amino acid F-box motif. SCF complexes, formed by SKP1 (MIM 601434), cullin (see CUL1; MIM 603134), and F-box proteins, act as protein-ubiquitin ligases. F-box proteins interact with SKP1 through the F box, and they interact with ubiquitination targets through other protein interaction domains (Jin et al., 2004 [PubMed 15520277]).[supplied by OMIM, Mar 2008] (NCBI Entrez Gene Database, 201456)

Genes (8):
- ABCB1 (ATP binding cassette subfamily B member 1)
- CRLS1 (cardiolipin synthase 1)
- CUL1 (cullin 1)
- NRF1 (nuclear respiratory factor 1)
- SKP1 (S-phase kinase associated protein 1)
- SRPK1 (SRSF protein kinase 1)
- UBA7 (ubiquitin like modifier activating enzyme 7)
- UBC (ubiquitin C)

Link: http://www.ncbi.nlm.nih.gov/gene/201456
